vesicle-mediated transport
Xenopus tropicalis, Gene Ontology annotations

A cellular transport process in which transported substances are moved in membrane-bounded vesicles; transported substances are enclosed in the vesicle lumen or located in the vesicle membrane. The process begins with a step that directs a substance to the forming vesicle, and includes vesicle budding and coating. Vesicles are then targeted to, and fuse with, an acceptor membrane.

Identifier: GO:0016192
Synonyms: vesicle transport; vesicular transport
Parent terms: is a transport; is a cellular process
Child terms with annotated genes: exocytosis (108); receptor-mediated endocytosis (59); vesicle budding from membrane (33); vesicle fusion (46); endosome to lysosome transport (18); endosomal transport (143); vesicle cargo loading (11); SNARE complex disassembly (3); transcytosis (2); late endosome to vacuole transport (22); Golgi vesicle transport (172); multivesicular body sorting pathway (23); vesicle uncoating (3); vesicle-mediated transport to the plasma membrane (80); vesicle-mediated transport in synapse (79)
Aspect: biological process
Further genes annotated only to more specific terms: 422
Evidence codes: IBA biological aspect of ancestor; IEA electronic annotation; ISS sequence or structural similarity

Genes annotated directly (3):
- kxd1 (KxDL motif containing 1): acts upstream of or within, ISS
- popdc1 (popeye domain cAMP effector 1): acts upstream of or within, ISS
- jagn1 (jagunal homolog 1): acts upstream of or within, ISS | involved in, IBA

Genes annotated directly: acts upstream of or within, IEA (122):
LOC100485551, vti1a, cnih1, ap4b1, stx16, ldlr, vamp2, lrp8, hps1, vps11, sptbn2, copb2, hps4, ap1g1, stx11, copg2, vps33b, tbc1d20, tbc1d12, rab32, snx17, gapvd1, vamp7, ap1g2, vps41,
rab29, vti1b, vamp4, stxbp3, intu, tgfbrap1, stx19, sptb, ap1m1, ap3b2, vamp3, tbc1d14, vps9d1, sptbn4, stx12, LOC116411584, uso1, ap4m1, cltcl1, stx10, spire2, stx1b, stx5, rabgef1, sft2d3,
ap2s1, stxbp2, rab38, cnih2, lrp6, kif16b, tsnare1, LOC100487948, trappc4, vamp1, copa, rin3, yipf1, spire1, trappc1, fuz, cltb, lyn, golt1b, stx4, lrp1b, gga3, ap1m2, scfd1, chmp7,
cnih4, sft2d1, sft2d2, ap3b1, cnih3, LOC100485203, uvrag, tmprss2.4, lrp10, ap2b1, stxbp1, stx3, stx7, ap4e1, lrp3, XB5896658, vps53, copz1, mon1a, bet1.2, stx2, vps33a, ap2m1, stx1a, stx6,
cltc, rab11fip2, ap3d1, ap2a1, ap1b1, ldlrad3, copg1, ap3m2, clta, vamp8, LOC100498468, lrp12, copb1, rin1, yipf2, gosr2, rab11fip1, gga1, ap2a2, rin2, vps18, scfd2

Genes annotated directly: acts upstream of or within, IEA | involved in, IBA (14):
ap3s2 arf3 ccz1b ap3s1 arf4 zfyve27 vps39 XB5873314 ap1s1 arf1 ap1s2 ap1s3 vps45 rab44

Genes annotated directly: involved in, IBA (81):
- acacb (acetyl-CoA carboxylase beta)
- ap4s1 (adaptor related protein complex 4, sigma 1 subunit)
- arf11l.2 (ADP-ribosylation factor-like 11 gene2)
- arf6 (ADP-ribosylation factor 6)
- arf6.2 (ADP-ribosylation factor 6)
- arfgef1 (ARF guanine nucleotide exchange factor 1)
- arfgef3 (ARFGEF family member 3)
- arl1 (ARF like GTPase 1)
- arl11 (ARF like GTPase 11)
- arl11l (ADP-ribosylation factor-like 11 like gene 1)
- arl14 (ARF like GTPase 14)
- arl4a (ARF like GTPase 4A)
- arl5a (ARF like GTPase 5A)
- arl5b (ARF like GTPase 5B)
- arl5c (ARF like GTPase 5C)
- arl6 (ARF like GTPase 6)
- cacfd1 (calcium channel flower domain containing 1)
- chm (choroideremia (Rab escort protein 1))
- cracr2a (calcium release activated channel regulator 2A)
- cyth1 (cytohesin 1)
- cyth2 (cytohesin 2)
- cyth3 (cytohesin 3)
- cyth4 (cytohesin 4)
- fbxo8 (F-box protein 8)
- gdi1 (GDP dissociation inhibitor 1)
- gdi2 (GDP dissociation inhibitor 2)
- ift27 (intraflagellar transport 27)
- iqsec1 (IQ motif and Sec7 domain 1)
- iqsec2 (IQ motif and Sec7 domain 2)
- iqsec3 (IQ motif and Sec7 domain 3)
- LOC100124772
- LOC100493724 (C-Jun-amino-terminal kinase-interacting protein 4)
- LOC100496796 (synaptotagmin-4)
- LOC100497338 (synaptotagmin-1)
- LOC101730580 (rab GDP dissociation inhibitor beta)
- LOC116408029 (ADP-ribosylation factor-like)
- mapk8ip3 (mitogen-activated protein kinase 8 interacting protein 3)
- necap1 (NECAP endocytosis associated 1)
- necap2 (NECAP endocytosis associated 2)
- psd (pleckstrin and Sec7 domain containing)
- psd3 (pleckstrin and Sec7 domain containing 3)
- psd4 (pleckstrin and Sec7 domain containing 4)
- rab14 (RAB14, member RAS oncogene family)
- rab18 (RAB18, member RAS oncogene family)
- rab19 (RAB19, member RAS oncogene family)
- rab1a (RAB1A, member RAS oncogene family)
- rab22a (RAB22A, member RAS oncogene family)
- rab2a (RAB2A, member RAS oncogene family)
- rab2b (rab2b, member RAS oncogene family)
- rab30 (RAB30, member RAS oncogene family)
- rab36 (RAB36, member RAS oncogene family)
- rab39a (RAB39A, member RAS oncogene family)
- rab39b (RAB39B, member RAS oncogene family)
- rab41 (RAB41, member RAS oncogene family)
- rab43 (RAB43, member RAS oncogene family)
- rab4b (RAB4B member RAS oncogene family)
- rab5d (RAB5D, member RAS oncogene family)
- rab6a (RAB6A, member RAS oncogene family)
- rab6b (RAB6B, member RAS oncogene family)
- rasef (RAS and EF-hand domain containing)
- rasef2 (RAS and EF-hand domain containing 2)
- spag9 (sperm associated antigen 9)
- syt1 (synaptotagmin 1)
- syt10 (synaptotagmin 10)
- syt11 (synaptotagmin 11)
- syt12 (synaptotagmin 12)
- syt13 (synaptotagmin 13)
- syt15 (synaptotagmin 15)
- syt17 (synaptotagmin 17)
- syt2 (synaptotagmin 2)
- syt3 (synaptotagmin 3)
- syt4 (synaptotagmin 4)
- syt5 (synaptotagmin 5)
- syt6 (synaptotagmin 6)
- syt7 (synaptotagmin 7)
- syt8 (synaptotagmin 8)
- syt9 (synaptotagmin 9)
- tmed8 (transmembrane p24 trafficking protein family member 8)
- trim23 (tripartite motif containing 23)
- tvp23a (trans-golgi network vesicle protein 23 homolog A (S. cerevisiae))
- tvp23b (trans-golgi network vesicle protein 23 homolog B (S. cerevisiae))
